Organism: Caenorhabditis elegans
Source: Alliance of Genome Resources disease annotations
Evidence codes: IEA electronic annotation

Associated genes (1):
- ceh-6 (Homeobox protein ceh-6): implicated via orthology, IEA based on POU3F4 (Hsa)

Disease: X-linked deafness 2
An X-linked nonsyndromic deafness characterized by progressive conductive and sensorineural hearing loss and pathognomonic inner ear anomalies that has material basis in hemizygous or homozygous mutation in POU3F4 or upstream regulatory elements of this gene on chromosome Xq21.1.
Identifier: DOID:0111737
Synonyms: Deafness 3, conductive, with stapes fixation; Deafness, Conductive, with Stapes Fixation; DFN3; DFNX2; mixed deafness with perilymphatic gusher; Nance deafness
Parent terms: is a X-linked nonsyndromic deafness; is a Conductive Hearing Loss
